Organism: Homo sapiens
Source: miEAA, miRWalk GO mature

microRNAs (12):
- hsa-miR-100-5p
- hsa-miR-101-3p
- hsa-miR-18a-5p
- hsa-miR-192-5p
- hsa-miR-21-5p
- hsa-miR-215-5p
- hsa-miR-24-3p
- hsa-miR-320a-3p
- hsa-miR-335-5p
- hsa-miR-375-3p
- hsa-miR-424-5p
- hsa-miR-9-5p

microRNA set: GO0001675 acrosome assembly
